Gene list: Immunodysregulation polyendocrinopathy and enteropathy X-linked
Species: Homo sapiens
Database: Enrichr library Rare Diseases AutoRIF Gene Lists
Set type: genes associated with a disease
Resource: https://amp.pharm.mssm.edu/geneshot/

Genes (55):
ADA, AIRE, APOA1, C1R, C2, CARD9, CD28, CD4, CD40, CGA, CIC, DOCK8, EGR1, EIF2AK3, EPO, ERBB2, FAS, FAU, FOXL2, FOXP1, FOXP3, FSHB, GATA2, HDAC7, HGF,
IL10, IL17C, IL2, IL2RA, KAT5, KRT1, KRT14, LHB, LHX3, MALT1, NUCLEOLIN, PITX1, PITX2, POMC, PRL, PTPN22, RAG2, RELA, RORC, RUNX1, SCT, STAT1, STAT3, STAT5B, STAT6,
TAT, TNF, TNFRSF4, TPO, TSHB
